Organism: Mus musculus
Source: CellMarker 2.0
Tissue: Retina
Condition: normal

Marker genes (30):
- Ankrd34c (ankyrin repeat domain 34C): single-cell sequencing (PMID 30018341)
- Clrn1 (clarin 1): single-cell sequencing (PMID 30018341)
- Col18a1 (collagen, type XVIII, alpha 1): single-cell sequencing (PMID 30018341)
- Fibcd1 (fibrinogen C domain containing 1): single-cell sequencing (PMID 30018341)
- Flt4 (FMS-like tyrosine kinase 4): single-cell sequencing (PMID 30018341)
- Fstl4 (follistatin-like 4): single-cell sequencing (PMID 30018341)
- Gpc4 (glypican 4): single-cell sequencing (PMID 30018341)
- Gpr88 (G-protein coupled receptor 88): single-cell sequencing (PMID 30018341)
- Igfbp7 (insulin-like growth factor binding protein 7): single-cell sequencing (PMID 30018341)
- Klrg2 (killer cell lectin-like receptor subfamily G, member 2): single-cell sequencing (PMID 30018341)
- Mmp12 (matrix metallopeptidase 12): single-cell sequencing (PMID 30018341)
- Myh13 (myosin, heavy polypeptide 13, skeletal muscle): single-cell sequencing (PMID 30018341)
- Myh2 (myosin, heavy polypeptide 2, skeletal muscle, adult): single-cell sequencing (PMID 30018341)
- Myh8 (myosin, heavy polypeptide 8, skeletal muscle, perinatal): single-cell sequencing (PMID 30018341)
- Net1 (neuroepithelial cell transforming gene 1): single-cell sequencing (PMID 30018341)
- Npy (neuropeptide Y): single-cell sequencing (PMID 30018341)
- Olfml3 (olfactomedin-like 3): single-cell sequencing (PMID 30018341)
- Pappa (pregnancy-associated plasma protein A): single-cell sequencing (PMID 30018341)
- Pde11a (phosphodiesterase 11A): single-cell sequencing (PMID 30018341)
- Plxnd1 (plexin D1): single-cell sequencing (PMID 30018341)
- Pth2r (parathyroid hormone 2 receptor): single-cell sequencing (PMID 30018341)
- Ptprk (protein tyrosine phosphatase receptor type K): single-cell sequencing (PMID 30018341)
- Rhbdl3 (rhomboid like 3): single-cell sequencing (PMID 30018341)
- Robo1 (roundabout guidance receptor 1): single-cell sequencing (PMID 30018341)
- Rp24-339e15.5: single-cell sequencing (PMID 30018341)
- Shisa3 (shisa family member 3): single-cell sequencing (PMID 30018341)
- Slc17a8 (solute carrier family 17 (sodium-dependent inorganic phosphate cotransporter), member 8): single-cell sequencing (PMID 30018341)
- Syt6 (synaptotagmin VI): single-cell sequencing (PMID 30018341)
- Tbx5 (T-box 5): single-cell sequencing (PMID 30018341)
- Wif1 (Wnt inhibitory factor 1): single-cell sequencing (PMID 30018341)

Cell type: Rheaume et al.Nat Commun.32, Retina
Cell Ontology: CL:0000740
Papers: Single cell transcriptome profiling of retinal ganglion cells identifies cellular subtypes. Nature communications 2018 (PMID 30018341)
